# protein binding (part 15 of 15)

Organism: Arabidopsis thaliana
Source: Gene Ontology annotations
Aspect: molecular function
Further genes annotated only to more specific terms: 1285
Evidence codes: IDA direct assay; IPI physical interaction

Binding to a protein.

Genes annotated directly, continued:
- AT3G54130: enables, IPI with DWF1 PMID:32612234; IPI with CPD PMID:32612234
- TUA6: enables, IPI with EMB2804 PMID:16928693; IPI with GRF2 PMID:19452453
- AT4G31420: enables, IPI with AT2G44860 PMID:24038679; IPI with STV1 PMID:24038679; IPI with RPL24A PMID:24038679; IPI with ATG2 PMID:24038679; 1 more
- AT1G22860: enables, IPI with RHA1 PMID:29463724; IPI with VPS11 PMID:29463724; IPI with ARA7 PMID:29463724
- ERL2: enables, IPI with AT1G69990 PMID:29320478; IPI with ERL1 PMID:29320478; IPI with AT1G27190 PMID:29320478; IPI with BRI1 PMID:29320478; 24 more
- MYB32: enables, IPI with CPL1 PMID:18541146; IPI with AT1G06170 PMID:32612234
- RAP2.12: enables, IPI with ACBP1 PMID:22020282; IPI with ACBP2 PMID:22020282; IPI with AT3G10040 PMID:25226037; IPI with UniProtKB:A2RVU3 PMID:32612234; 4 more
- NPY5 (Phototropic-responsive NPH3 family protein): enables, IPI with PID PMID:33705718; IPI with PIN1 PMID:33705718; IPI with D6PK PMID:33705718; IPI with EIR1 PMID:33705718
- SRS7: enables, IPI with TCP15 PMID:28650476
- CRF12: enables, IPI with BIM1 PMID:32612234; IPI with RAP2.7, CO, TOE2 PMID:39910911
- APX5: enables, IPI with AKR2B PMID:20215589; IPI with AKR2 PMID:20215589
- MEE12: enables, IPI with NRPB1 PMID:26462908; IPI with TBP1 PMID:26462908; IPI with RAP74 PMID:26462908; IPI with MEE14 PMID:26462908
- AT5G27690: enables, IPI with IND PMID:32612234
- WNK5: enables, IPI with WOL PMID:18642946; IPI with RCAR1 PMID:32612234
- AT4G14450: enables, IPI with ATMPK8 PMID:28755319; IPI with MPK6 PMID:28755319; IPI with MPK3 PMID:28755319
- ZFHD1: enables, IPI with HB21 PMID:16428600; IPI with HB26 PMID:16428600; IPI with HB25 PMID:16428600; IPI with HB27 PMID:16428600; 11 more
- SIP4: enables, IPI with CBL2 PMID:11230129; IPI with CBL2 PMID:11402167; IPI with CBL9 PMID:14730064; IPI with HA2 PMID:17483306; 5 more
- AT1G01940: enables, IPI with AT1G03140 PMID:35262729
- NRPB1: enables, IPI with CYP59 PMID:16497658; IPI with RDM1 PMID:20410883; IPI with ATX1 PMID:21266657; IPI with MEE12 PMID:26462908; 1 more
- SPL7: enables, IPI with AT1G55460 PMID:24335506; IPI with HY5 PMID:25516599
- GATA19 (GATA transcription factor 19): enables, IPI with MNP PMID:23335616
- LST8-1: enables, IPI with IAA1 PMID:21798944; IPI with THY-1 PMID:21798944; IPI with TIFY8 PMID:21798944; IPI with TOR PMID:22307851; 5 more
- FBW2: enables, IPI with AT5G42190 PMID:12795696; IPI with CUL2 PMID:12795696; IPI with AT5G42190 PMID:21798944; IPI with SK4 PMID:23166809; 10 more
- ICK5: enables, IPI with CDC2 PMID:11449057; IPI with CYCD4;1 PMID:11449057; IPI with FBL17 (occurs in nucleus) PMID:18948957; IPI with FBL17 (occurs in nucleus) PMID:19277118; 9 more
- AT5G10900: enables, IPI with AT1G17930, AT2G25010 PMID:31849124
- RPS5: enables, IPI with PBS1 PMID:17277084; IPI with PBS1 PMID:22331412; IPI with PBS1 PMID:22372664
- AT3G49560 (Mitochondrial import inner membrane translocase subunit Tim17/Tim22/Tim23 family protein): enables, IPI with AT4G13010 PMID:24248378; IPI with AT5G24650 PMID:27789739; IPI with AT4G26670 PMID:34064964
- YDA: enables, IPI with BIN2 PMID:22307275; IPI with MPK6 PMID:25843888; IPI with BASL PMID:25843888; IPI with SSP PMID:28821747; 1 more
- AT5G63190: enables, IPI with S6K2 PMID:29084871; IPI with PK1 PMID:29084871; IPI with EIF4A1 PMID:29084871
- AT5G49500: enables, IPI with GRF2 PMID:19452453
- SMG7 (Telomerase activating protein Est1): enables, IPI with LBA1 PMID:24118551; IPI with AT5G42950 PMID:29073135
- TRXF2: enables, IPI with MYB73 PMID:32612234; IPI with BRX PMID:32612234
- AT3G60090: enables, IPI with ABI5 PMID:29771466
- LHCB2.3: enables, IPI with TOC132 PMID:24736607
- AT1G71020: enables, IPI with MYC2 PMID:26163577
- RS31: enables, IPI with AT2G43370 PMID:15987817; IPI with RSZ21 PMID:32612234; IPI with AME3 PMID:32612234; IPI with UniProtKB:Q42404 PMID:32612234; 2 more
- AT1G09250: enables, IPI with BNQ3 PMID:28650476; IPI with AT5G62610 PMID:28650476
- AT1G12490: enables, IPI with MYBR1 PMID:28184867
- HB24: enables, IPI with HB23 PMID:16428600; IPI with HB25 PMID:16428600; IPI with HB34 PMID:16428600; IPI with HB22 PMID:16428600; 5 more
- AT3G61240: enables, IPI with DCP1, DCP2 PMID:34791434
- CSLC04: enables, IPI with XXT5 PMID:22665445; IPI with XT1 PMID:22665445; IPI with XT2 PMID:22665445; IPI with GT18 PMID:25392066; 2 more
- TRY (Homeodomain-like superfamily protein): enables, IPI with AT4G03250 PMID:28650476; IPI with bZIP43 PMID:28650476
- CIPK12 (CBL-interacting protein kinase 12): enables, IPI with CBL2 PMID:11230129; IPI with CBL2 PMID:14730130; IPI with CBL2 PMID:21798944; IPI with MYB73 PMID:32612234
- AT4G23670: enables, IPI with AT1G72140 PMID:38666306
- MYR1 (myb-related protein 1): enables, IPI with AXR3 PMID:32612234; IPI with NIMIN-3 PMID:32612234; IPI with ERF8 PMID:32612234
- SULTR1;2 (sulfate transporter 1;2): enables, IPI with OASA1 PMID:20529854
- ROPGEF8: enables, IPI with ARAC5 PMID:17218277
- HSFA7A: enables, IPI with HSFC1 PMID:28650476
- AT2G24250: enables, IPI with SKP1 PMID:23166809; IPI with AT5G42190 PMID:23166809
- AT4G29520: enables, IPI with BZIP28 PMID:30981503
- AT4G29700: enables, IPI with TIR1 PMID:32612234
- PPH: enables, IPI with ACD1 PMID:22366162
- XRCC3: enables, IPI with RAD51C PMID:12139010; IPI with RAD51 PMID:12139010
- AT3G23060: enables, IPI with BIM1 PMID:32612234
- AT2G31730: enables, IPI with AT1G03040 PMID:28650476
- RPS18C: enables, IPI with GRF2 PMID:19452453
- AT2G24230: enables, IPI with AT1G64210 PMID:29320478; IPI with AT1G17230 PMID:29320478
- NFS1: enables, IPI with FH PMID:22511606
- KAI2: enables, IPI with MEE44 PMID:32612234; IPI with AT2G43610 PMID:32612234; IPI with TCP9 PMID:32612234; IPI with IMPA-4 PMID:32612234; 15 more
- CRF3: enables, IPI with CRF7 PMID:21705390; IPI with CRF8 PMID:21705390; IPI with CRF5 PMID:21705390; IPI with CRF6 PMID:21705390; 5 more
- PPOX: enables, IPI with RIP1 PMID:24497494; IPI with MORF9 PMID:24497494
- COL3: enables, IPI with COP1 PMID:16339850; IPI with COP1 (occurs in nucleus) PMID:16339850; IPI with BBX32 PMID:27999181
- HDG4: enables, IPI with HDG11 PMID:21798944
- ELP6: enables, IPI with ELO1 PMID:20080602
- AT2G41770: enables, IPI with CESA1 PMID:27277162; IPI with CESA4 PMID:27277162; IPI with IRX1 PMID:27277162; IPI with CEV1 PMID:27277162; 3 more
- RAD54 (DNA repair/recombination protein): enables, IPI with RAD51 PMID:17227544; IPI with RAD51 PMID:18430956
- AT1G72030: enables, IPI with UniProtKB:Q9M000 PMID:21798944; IPI with UniProtKB:Q9M000 PMID:32612234
- ALA3: enables, IPI with EDA10, GN, ALIS1 PMID:32193204
- VPS11 (vacuolar protein sorting 11): enables, IPI with AT1G22860 PMID:29463724; IPI with EMB2754 PMID:29463724
- AT2G32760: enables, IPI with VPS34 PMID:29184027; IPI with ATG6 PMID:29184027; IPI with ATG6 PMID:29897620
- AT4G29960: enables, IPI with EBS5 PMID:26371323; IPI with Hrd1A PMID:26371323
- MSH3: enables, IPI with MSH2 PMID:10852942
- AT2G41090: enables, IPI with PMM PMID:26315131
- TAFII15: enables, IPI with TAF6B PMID:17340043; IPI with TAF8 PMID:17340043; IPI with TAF8 PMID:21798944
- IBH1: enables, IPI with CIB1 PMID:21798944; IPI with BEE2 PMID:21798944; IPI with NAP1;1 PMID:21798944; IPI with BNQ3 PMID:23161888; 5 more
- AT2G25760: enables, IPI with PYL1 PMID:29505832
- PID: enables, IPI with TCH3 PMID:12857841; IPI with PBP1 PMID:12857841; IPI with PDK1 PMID:16601102; IPI with PIN1 PMID:17889649; 5 more
- CPK6: enables, IPI with OZS1 PMID:20385816
- AT3G46080: enables, IPI with TPL PMID:30315167
- AT5G55040: enables, IPI with SWI3C, CHC1 PMID:34327319
- ATWHY2: enables, IPI with SEX1 PMID:32612234
- CPK4: enables, IPI with DI19 PMID:16438971; IPI with HSP1 PMID:19130088; IPI with TOC33 PMID:19130088; IPI with DI19 PMID:19130088; 3 more
- ZPR1: enables, IPI with REV PMID:18055602
- CIA2: enables, IPI with NF-YC8 PMID:28650476
- GBF3: enables, IPI with bZIP16 PMID:18315949; IPI with bZIP68 PMID:18315949; IPI with GBF4 PMID:8146148
- VDAC3 (voltage dependent anion channel 3): enables, IPI with KP1 PMID:21406623; IPI with FBA6 PMID:23316205; IPI with ATHM2 PMID:25862497
- AT4G01180: enables, IPI with AT5G59390 PMID:35205382
- AT1G61790: enables, IPI with STT3A PMID:23493405
- AT3G53310: enables, IPI with HAT9 PMID:28650476; IPI with ADF1 PMID:32391591
- FBP7: enables, IPI with SKP1 PMID:23166809; IPI with AT5G42190 PMID:23166809
- CDC5: enables, IPI with PRL1 PMID:17575050; IPI with MOS4 PMID:17575050; IPI with MOS4 PMID:19629177
- AT1G43770: enables, IPI with MOM PMID:27113777; IPI with AT4G11560 PMID:33433058; IPI with MOM PMID:36711532; IPI with AT1G08910 PMID:36711532; 3 more
- AT1G19835 (filament-like protein (DUF869)): enables, IPI with ZWI PMID:27768706
- VEL3: enables, IPI with HD1 PMID:37072400; IPI with MSI1 PMID:37072400
- CIPK3: enables, IPI with RCN1 PMID:32612234; IPI with ESE3 PMID:32612234; IPI with AT1G35560 PMID:32612234; IPI with CBL9 PMID:32612234
- NUC: enables, IPI with KIN10 PMID:25929516; IPI with SHR PMID:28746306
- EIF3B-2: enables, IPI with EIF3C PMID:11029466
- AT5G59700: enables, IPI with FER, LRE PMID:31867824; IPI with LRE PMID:31867824; IPI with HERK1 PMID:31867824; IPI with FER PMID:31867824
- HLS1: enables, IPI with AT1G80780 PMID:32612234; IPI with AtATG18a PMID:37823521
- APC2: enables, IPI with APC11 PMID:14508008; IPI with APC8 PMID:14508008; IPI with CDC27a PMID:17944809; IPI with HBT PMID:17944809; 14 more
- AT3G08680: enables, IPI with AT1G51890 PMID:29320478; IPI with MEE39 PMID:29320478; IPI with AT4G29450 PMID:29320478
- AT4G29100: enables, IPI with TCP4 PMID:28650476; IPI with AT1G03040 PMID:28650476; IPI with TCP14 PMID:28650476; IPI with ATAF2 PMID:28650476; 2 more
- AT4G07990: enables, IPI with cpHsc70-1 PMID:36041347
- STOP1: enables, IPI with ESD4 PMID:33087527; IPI with AT5G27920 PMID:33528836; IPI with TRX1 PMID:37936326; IPI with PUB24 PMID:41137458
- CYCA2;4 (Cyclin A2;4): enables, IPI with HSL1 PMID:32612234
- AT3G23690: enables, IPI with AT4G30410 PMID:28650476
- AT2G29790: enables, IPI with RLK4 PMID:37485903
- AT3G46340: enables, IPI with AT5G63710 PMID:29320478
- AT5G57170: enables, IPI with AT2G42060 PMID:33798552; IPI with PEX5 PMID:33798552; IPI with AT5G64160 PMID:33798552
- AT4G12100: enables, IPI with TGA3 PMID:32612234; IPI with TIFY8 PMID:32612234
- IDD2: enables, IPI with TPR1 PMID:25035403; IPI with WSIP2 PMID:25035403; IPI with RGL2 PMID:25035403; IPI with RGLG3 PMID:25035403; 6 more
- SRF6: enables, IPI with AT1G69990 PMID:29320478; IPI with AT5G45780 PMID:29320478; IPI with ERL1 PMID:29320478; IPI with AT1G27190 PMID:29320478; 9 more
- WRKY49: enables, IPI with AT1G35560 PMID:32612234
- PES2: enables, IPI with AT1G67120 PMID:30755475
- CAMBP25: enables, IPI with WRKY25 PMID:22535423; IPI with WRKY51 PMID:22535423
- MAPKKK9: enables, IPI with MPK4 PMID:22643122
- RHON1: enables, IPI with RNEE/G PMID:22735703
- VRN5: enables, IPI with VIN3 PMID:17114575; IPI with VEL1 PMID:17114575; IPI with VIN3 PMID:17174094
- AT5G67385 (Phototropic-responsive NPH3 family protein): enables, IPI with SR1 PMID:24528504; IPI with CUL3 PMID:24528504; IPI with PHOT1 PMID:27578868
- AT1G59860: enables, IPI with AKR2 PMID:21730198
- VAMP711: enables, IPI with HA1 PMID:30217827
- AT3G17090: enables, IPI with AT3G53250 PMID:32612234; IPI with SAUR15 PMID:32612234; IPI with SAUR20 PMID:32612234
- emb2444: enables, IPI with GIF2 PMID:32989172; IPI with PLT1 PMID:32989172; IPI with GIF3 PMID:32989172; IPI with AT4G27640 PMID:32989172; 1 more
- AT1G67950: enables, IPI with ACD11 PMID:30703564
- AT1G78190: enables, IPI with AT1G36310 PMID:21653555
- NBS1: enables, IPI with MRE11 PMID:17672843
- FED A: enables, IPI with HSL1 PMID:32612234
- AT3G56270: enables, IPI with KNAT1 PMID:32612234; IPI with PP2CA PMID:32612234; IPI with RCN1 PMID:32612234; IPI with DRNL PMID:32612234
- AT4G32460: enables, IPI with PME3 PMID:25442819
- AT3G02330 (Pentatricopeptide repeat (PPR) superfamily protein): enables, IPI with MORF3 PMID:26048647; IPI with RIP1 PMID:26048647; IPI with MORF1 PMID:26048647
- AT2G36160: enables, IPI with AAK6 PMID:23121860
- SHW1: enables, IPI with HY5 PMID:26474641; IPI with COP1 PMID:26474641
- HPY2: enables, IPI with SCE1 PMID:19682286; IPI with SMC5 PMID:23426194; IPI with AT1G35560 PMID:32612234; IPI with DSPTP1 PMID:32612234
- PDV1: enables, IPI with PARC6 PMID:26527658; IPI with ARC5 PMID:32005784
- ATMS1: enables, IPI with HOG1 PMID:27598402; IPI with ATB' GAMMA PMID:27598402
- CRK1: enables, IPI with HSF1 PMID:18466301
- TRN1: enables, IPI with AGO1 PMID:27662897
- UBC13: enables, IPI with AT1G28120 PMID:31491807; IPI with UBC13 PMID:31491807
- AT4G23460: enables, IPI with ABCG16 PMID:35766888; IPI with ABCG9 PMID:35766888
- AT1G11510: enables, IPI with HMG PMID:28650476; IPI with OFP8 PMID:28650476; IPI with FHA2 PMID:28650476
- SYP132: enables, IPI with HA1, PIP2A PMID:38289468
- PAL1: enables, IPI with AT1G15670 PMID:24363316; IPI with AT1G80440 PMID:24363316; IPI with AT3G59940 PMID:24363316; IPI with AT1G55270 PMID:30542810
- AT4G32910: enables, IPI with RAE1 PMID:21189294; IPI with AT2G22370 PMID:29232718
- DPA: enables, IPI with E2F3 PMID:11108847; IPI with E2F1 PMID:11108847; IPI with E2F3 PMID:11891240; IPI with E2F1 PMID:11891240; 6 more
- DRB3: enables, IPI with DCL3 (occurs in nucleus; occurs in nuclear body) PMID:24352449; IPI with AGO4 (occurs in nucleus; occurs in cytoplasm) PMID:24352449
- RAD51C: enables, IPI with XRCC3 PMID:12139010
- AT1G01910: enables, IPI with AT5G14920 PMID:21798944; IPI with VAMP721 PMID:28096354; IPI with SYP111 PMID:28096354; IPI with SEC22 PMID:28096354; 12 more
- JMJ14: enables, IPI with NAC050 PMID:21798944; IPI with NAC050 PMID:25578968; IPI with NAC052 PMID:25578968; IPI with NAC050 PMID:26617990; 3 more
- CDKD1;3: enables, IPI with PGM3 PMID:20706207; IPI with CYCH;1 PMID:20706207
- RBP47B: enables, IPI with UBA1A PMID:32612234
- TPR2: enables, IPI with NINJA PMID:20360743; IPI with IAA10 PMID:22065421; IPI with SHY2 PMID:22065421; IPI with RAV1 PMID:22065421; 46 more
- HDA15: enables, IPI with PIF3 PMID:23548744; IPI with MYB96 PMID:30979883; IPI with HY5 PMID:31061103; IPI with PIF3 PMID:32878973
- AT1G03040: enables, IPI with AT1G05710 PMID:21798944; IPI with PYE PMID:21798944; IPI with AT1G49830 PMID:28650476; IPI with AT2G20100 PMID:28650476; 8 more
- TRP1: enables, IPI with KU70 PMID:15589838; IPI with ERS1 PMID:19567478
- PIL6: enables, IPI with HFR1 PMID:19851283; IPI with PTAC12 PMID:25944101; IPI with PHYB PMID:26724867; IPI with CRY1 PMID:26724867; 1 more
- WUS (Homeodomain-like superfamily protein): enables, IPI with TPL PMID:16461579; IPI with AT2G21230 PMID:27402171; IPI with BBX26 PMID:28650476; IPI with TCP4 PMID:28650476; 3 more
- E2F1: enables, IPI with DPB PMID:11108847; IPI with DPA PMID:11108847; IPI with DPB PMID:11891240; IPI with DPA PMID:11891240; 12 more
- SRF1: enables, IPI with GSO1 PMID:29320478; IPI with ERL2 PMID:29320478; IPI with BAK1 PMID:29320478
- HDG11: enables, IPI with HDG4 PMID:21798944; IPI with BBM PMID:25564655; IPI with AT4G25620 PMID:38242155
- TRB3: enables, IPI with TRB1 PMID:15589838; IPI with TRB1 PMID:18387366
- PMD1: enables, IPI with PMD2 PMID:22147290
- PUX5: enables, IPI with CDC48 PMID:17190830
- PHF1: enables, IPI with PHT1;4 PMID:24122829; IPI with PHT1;1 PMID:24122829
- AT1G56310: enables, IPI with AGO1 PMID:29941559
- CNGC19: enables, IPI with CAM2 PMID:31076540; IPI with CAM7 PMID:31076540; IPI with CAM3 PMID:31076540; IPI with CAM6 PMID:31076540
- BBX18: enables, IPI with AT2G46670 PMID:28650476; IPI with BBX12 PMID:28650476; IPI with PRR9 PMID:28650476
- CPD: enables, IPI with AT3G54130 PMID:32612234
- AT3G61960: enables, IPI with UniProtKB:Q9SCK0 PMID:21984698
- AUG2: enables, IPI with AUG4 PMID:22505726; IPI with AUG1 PMID:22505726; IPI with GLR2.4 PMID:22505726; IPI with AUG7 PMID:22505726; 3 more
- BTS: enables, IPI with bHLH104 PMID:20675571; IPI with bHLH115 PMID:20675571; IPI with ILR3 PMID:20675571; IPI with bHLH104 PMID:25452667; 2 more
- TIP: enables, IPI with UniProtKB:P06663 PMID:11041886; IPI with NPX1 PMID:19759343
- CAT3: enables, IPI with NDPK1 PMID:14581623; IPI with HOT5 PMID:32330424
- EULS3 (hydroxyproline-rich glycoprotein family protein): enables, IPI with AT2G41475 PMID:26259197; IPI with AT5G62200 PMID:26259197
- NAC069: enables, IPI with NAC095 PMID:28650476; IPI with POB1 PMID:28650476; IPI with PDF1.2 PMID:32612234; IPI with JAZ3 PMID:32612234
- AT4G33400 (Vacuolar import/degradation, Vid27-related protein): enables, IPI with RAN-1 PMID:33999950
- CLF: enables, IPI with FIE PMID:14871310; IPI with EMF2 PMID:15456723; IPI with VRN2 PMID:15456723; IPI with FIE PMID:15456723; 20 more
- PPR2: enables, IPI with TIFY8 PMID:21798944; IPI with MYB73 PMID:32612234; IPI with TIFY8 PMID:32612234
- AT5G12880: enables, IPI with VAP27-1 PMID:21798944
- PWP2 (periodic tryptophan protein 2): enables, IPI with TBP1 PMID:19929880
- NF-YB4: enables, IPI with PRN PMID:17322342; IPI with NF-YC8 PMID:28650476; IPI with NF-YC12 PMID:28650476; IPI with NF-YC9 PMID:28650476
- GPX2: enables, IPI with DJ1A PMID:20406884
- HEN4: enables, IPI with HUA1 PMID:15310842; IPI with FLK PMID:25658099; IPI with PEP PMID:25658099
- AT1G72210: enables, IPI with AT4G03250 PMID:28650476; IPI with AT4G20970 PMID:28650476; IPI with TCP10 PMID:28650476; IPI with CPUORF7 PMID:28650476; 5 more
- AT4G30180: enables, IPI with CIB1, PRE1 PMID:35406652
- AT1G79090: enables, IPI with MPK4 PMID:25603932; IPI with SUMM2 PMID:25603932
- STY2: enables, IPI with TCP9 PMID:28650476; IPI with TCP10 PMID:28650476; IPI with TCP4 PMID:28650476; IPI with TCP14 PMID:28650476; 1 more
- AT4G34550: enables, IPI with PHYB PMID:29263319; IPI with COP1 PMID:32061894; IPI with PIL5 PMID:32061894
- ARAD2: enables, IPI with ARAD1 PMID:22270560; IPI with ARAD2 PMID:22270560
- RS31a (RNA-binding (RRM/RBD/RNP motifs) family protein): enables, IPI with MOS14 PMID:21738492
- AT3G02360: enables, IPI with AT3G02360 PMID:26941195; IPI with ATHM2 PMID:26941195
- EIF4A1: enables, IPI with CDC2 PMID:14706832; IPI with GRF2 PMID:19452453; IPI with AT1G22730 PMID:29084871; IPI with ECIP1 PMID:29084871; 2 more
- FRS12: enables, IPI with NINJA PMID:32266972; IPI with AHL22 PMID:38346986
- AT3G13740: enables, IPI with RGL2 PMID:32612234
- CPUORF7: enables, IPI with AT1G72210 PMID:28650476; IPI with AT5G50010 PMID:28650476; IPI with AT5G09460 PMID:28650476
- SKIP16: enables, IPI with AT5G42190 PMID:12169662; IPI with AT5G42190 PMID:12795696; IPI with AT5G42190 PMID:21798944
- NAI2: enables, IPI with AT3G28270 PMID:26240315
- HSFA9: enables, IPI with GAI PMID:32612234
- GRP7: enables, IPI with EFR PMID:23395902; IPI with UniProtKB:Q88A91 PMID:23395902; IPI with FLS2 PMID:23395902
- BZO2H1: enables, IPI with ABI3 PMID:12657652; IPI with bZIP44 PMID:16709202; IPI with GBF6 PMID:16709202; IPI with bZIP1 PMID:16709202; 6 more
- BEE3: enables, IPI with PAR1 PMID:23763263
- GDAP1: enables, IPI with ARF1 PMID:17307898
- AHL19: enables, IPI with AHL20 PMID:33308168
- SMAP1: enables, IPI with GAPC2 PMID:22576848; IPI with CSN5A PMID:22576848; IPI with FUS12 PMID:22576848; IPI with FUS6 PMID:22576848; 3 more
- DRL1: enables, IPI with LAP6 PMID:23632852; IPI with LAP5 PMID:23632852; IPI with ACOS5 PMID:23632852
- PTAC16: enables, IPI with DEG1 PMID:21877139; IPI with CSP3 PMID:23334891
- SAUR20: enables, IPI with AT3G17090 PMID:32612234; IPI with AT5G02760 PMID:32612234
- NF-YA8 (nuclear factor Y, subunit A8): enables, IPI with NF-YC9 PMID:28650476; IPI with MIR156a PMID:32445333; IPI with MIR156c PMID:32445333; IPI with MIR156d PMID:32445333; 1 more
- AT1G20940: enables, IPI with AT4G26630 PMID:25387881
- EMB2024: enables, IPI with ATHM2 PMID:24008768
- ATB' BETA: enables, IPI with BZR1 PMID:21258370; IPI with OST1 PMID:26175513; IPI with BRI1 PMID:26517938
- BT4: enables, IPI with BET10 PMID:15316289
- AT3G42660: enables, IPI with CLF PMID:28428341; IPI with SWN PMID:28428341; IPI with SLD5 PMID:28428341; IPI with CLF (occurs in nucleus) PMID:28428341; 3 more
- AT1G25550: enables, IPI with ERF4 PMID:32612234; IPI with AXR3 PMID:32612234; IPI with IAA10 PMID:32612234; IPI with BZR1 PMID:32612234; 1 more
- GLB1: enables, IPI with NAGK PMID:15150219; IPI with NAGK PMID:16377628; IPI with NAGK PMID:17913711; IPI with NAGK PMID:19631611; 3 more
- SK13: enables, IPI with AUF1 PMID:12169662; IPI with FKF1 PMID:14749489; IPI with CPR1 PMID:19682297; IPI with PXY PMID:24662460; 1 more
- MAG2: enables, IPI with ATZW10 PMID:24118572
- GATA10: enables, IPI with bbx23 PMID:28650476
- AT1G07550: enables, IPI with AT5G01890 PMID:29320478
- MOS6: enables, IPI with AT2G45820 PMID:21798944; IPI with AT2G45820 PMID:23027878; IPI with bZIP5 PMID:25284001; IPI with AT3G04210 PMID:28901644; 7 more
- HY5: enables, IPI with COP1 PMID:10990463; IPI with COP1 PMID:11226162; IPI with BBX21 (occurs in nucleus) PMID:17965270; IPI with LZF1 (occurs in nucleus) PMID:18796637; 14 more
- HAM1: enables, IPI with AT1G02740 PMID:25183522; IPI with AT1G16690 PMID:35022409; IPI with AT1G79020 PMID:35022409
- POK2: enables, IPI with PLE PMID:30002118
- IKU1: enables, IPI with WRKY10 PMID:20545893; IPI with MPK6 PMID:24750137
- RD21A: enables, IPI with PDIL1-1 (occurs in trans-Golgi network; occurs in vesicle; occurs in Golgi apparatus; occurs in Golgi stack; occurs in lytic vacuole) PMID:18676877; IPI with SERPIN1 PMID:20181955; IPI with AT2G43120 PMID:24947605; IPI with AT1G72290 PMID:26160583; 4 more
- SLK2: enables, IPI with LUH PMID:24564815
- PEPR1: enables, IPI with PROPEP1 PMID:16785433; IPI with PROPEP1 PMID:18824048; IPI with BAK1 PMID:20018402; IPI with BIK1 PMID:23431184; 2 more
- ELF7: enables, IPI with SMC5, MIM PMID:36815434
- AT1G15470 (Transducin/WD40 repeat-like superfamily protein): enables, IPI with ABI5 PMID:31295628; IPI with XPO1A PMID:31295628
- GLN1;4: enables, IPI with GRF3 PMID:21094157
- FIE (Transducin/WD40 repeat-like superfamily protein): enables, IPI with MEA PMID:10962025; IPI with MEA PMID:11114524; IPI with MEA PMID:11148284; IPI with MSI1 PMID:12970192; 14 more
- RHA1: enables, IPI with VPS9A PMID:18055610; IPI with AT3G15920 PMID:21899678; IPI with AT1G22860 PMID:29463724
- MBD4: enables, IPI with AT5G28040 PMID:28650476; IPI with AT4G35610 PMID:28650476; IPI with DAZ3 PMID:28650476; IPI with IAA2 PMID:28650476; 1 more
- SBP1: enables, IPI with AT4G16190 PMID:35067295
- ARR15: enables, IPI with UniProtKB:Q67XQ1 PMID:16965536; IPI with AT5G08720 PMID:18642946; IPI with ZF3 PMID:18642946; IPI with TCP15 PMID:32612234
- AT2G26730: enables, IPI with CAM7 PMID:17360592; IPI with CAM7 PMID:24833385
- RBL10: enables, IPI with AT1G42960, FTSH1, ZKT, AT3G08920 PMID:34582071
- AT4G01000: enables, IPI with TFL2 PMID:38558017
- CCL: enables, IPI with TOC132 PMID:24736607
- LACS7: enables, IPI with PEX5 PMID:16256065
- GIF3 (GRF1-interacting factor 3): enables, IPI with GRF1 PMID:15326298; IPI with GRF1 PMID:28650476; IPI with GRF5 PMID:28650476; IPI with GRF4 PMID:28650476; 5 more
- CYP38: enables, IPI with AT1G21500 PMID:40133586
- HMA5: enables, IPI with AP19 PMID:40343946
- FLD: enables, IPI with HDA6 PMID:21398257
- AT1G55170: enables, IPI with FCA PMID:31043738
- AT1G64620: enables, IPI with UNE12 PMID:21245844
- psbD: enables, IPI with AT5G07020 PMID:25846821
- AT1G35210: enables, IPI with SKdZeta PMID:32612234
- AT4G37130: enables, IPI with RAE1 PMID:21189294
- KNAT2: enables, IPI with BEL1 PMID:11701881; IPI with BLH6 PMID:15781858; IPI with BEL1 PMID:15781858; IPI with BLH5 PMID:15781858; 10 more
- AT4G17410: enables, IPI with PRMT4B PMID:27676073
- AT5G48940: enables, IPI with RGF2 PMID:27001831; IPI with RGF3 PMID:27001831; IPI with RGF4 PMID:27001831; IPI with AT3G60650 PMID:27001831; 5 more
- ACO3: enables, IPI with UniProtKB:Q8RW96 PMID:25307043
- ATB' ALPHA: enables, IPI with BZR1 PMID:21258370; IPI with OST1 PMID:26175513; IPI with BRI1 PMID:26517938
- AT1G76400: enables, IPI with STT3A PMID:29385647
- EMB3006: enables, IPI with MIS12 PMID:34850467
- ATGLR1.2: enables, IPI with GRF2 PMID:19452453
- AT3G57830: enables, IPI with GSO1 PMID:29320478; IPI with NIK3 PMID:29320478; IPI with AT5G24100 PMID:29320478; IPI with AT5G16590 PMID:29320478
- AT1G07660: enables, IPI with VIM1 PMID:17242155; IPI with MBD9 PMID:19419532; IPI with ESC PMID:24218605
- FIP37: enables, IPI with MTA (occurs in nucleus) PMID:18505803; IPI with BRX PMID:21798944; IPI with EMB2016 PMID:28503769; IPI with MTA PMID:28503769; 2 more
- AT3G24490: enables, IPI with AT4G03250 PMID:28650476; IPI with AT5G05550 PMID:28650476; IPI with AT4G00870 PMID:28650476; IPI with SEP1 PMID:28650476; 2 more
- AT1G01260: enables, IPI with ZML2 PMID:21798944; IPI with JAZ8 PMID:21798944; IPI with JAZ10 PMID:21798944; IPI with JAZ1 PMID:21798944; 27 more
- CHB3: enables, IPI with DMS11 PMID:27171427; IPI with SUVH9 PMID:27171427
- AT5G48640: enables, IPI with ABI5 PMID:36173345
- PKS1: enables, IPI with PHYA PMID:10348744; IPI with PHYB PMID:10348744; IPI with PKS2 PMID:14615593; IPI with PHOT1 PMID:16777956; 3 more
- AT5G02140: enables, IPI with AT4G18530 PMID:33458909
- NPH3 (Phototropic-responsive NPH3 family protein): enables, IPI with PHOT1 PMID:10542152; IPI with PKS1 PMID:16777956; IPI with PHOT1 PMID:16777956; IPI with EHB1 PMID:21367967
- AT3G62960: enables, IPI with AHBP-1B PMID:22207719
- AT2G35615: enables, IPI with LURE1.2 PMID:33790463
- AT1G62520: enables, IPI with KNAT1 PMID:32612234
- AT4G12810: enables, IPI with SKP1 PMID:28575660; IPI with BIN2 PMID:28575660; IPI with SK 11 PMID:28575660; IPI with ATSK12 PMID:28575660; 3 more
- AT4G00250: enables, IPI with AT5G60142 PMID:28650476
- PRPL35: enables, IPI with NAP1;1 PMID:21798944; IPI with NAP1;1 PMID:32612234
- AT1G69170: enables, IPI with TCP10 PMID:28650476
- PYL3: enables, IPI with ABI1 PMID:19407142; IPI with HAB1 PMID:19407142; IPI with ABI2 PMID:19898420; IPI with ABI1 PMID:19898420; 18 more
- PRR5: enables, IPI with TOC1 PMID:20407420; IPI with SPY PMID:31899321
- AT4G00270: enables, IPI with AT5G65040 PMID:24600465; IPI with HMG PMID:28650476; IPI with SWI3B PMID:28650476; IPI with AT5G60142 PMID:28650476; 3 more
- CESA6: enables, IPI with CEV1 PMID:17878303; IPI with CSI1 PMID:20616083; IPI with AT1G77460 PMID:24368796; IPI with CSI1 PMID:24368796; 4 more
- LOB: enables, IPI with AT3G57800 PMID:28650476; IPI with TCP4 PMID:28650476; IPI with LBD13 PMID:28650476; IPI with LBD4 PMID:28650476
- NF-YA6: enables, IPI with NF-YC9 PMID:28650476
- AT3G17410: enables, IPI with PYR1 PMID:29928509; IPI with RCAR3 PMID:29928509; IPI with CLV1 (occurs in plasma membrane) PMID:33909893; IPI with PTI1-4 PMID:35388459
- AT1G24560: enables, IPI with VPS9A PMID:29749929; IPI with ARA6 PMID:29749929; IPI with ARA7 PMID:29749929
- NDPK2: enables, IPI with PHYA PMID:10524631; IPI with MPK3 PMID:12506203; IPI with SOS2 PMID:17785451; IPI with MPK3 PMID:21798944
- AT5G49000: enables, IPI with SK18 PMID:34048950
- AT5G02930: enables, IPI with SK4 PMID:23166809
- AT5G06130: enables, IPI with PSY PMID:25675505
- OZS1: enables, IPI with OST1 PMID:19955405; IPI with OST1 PMID:19955427; IPI with OST1 PMID:20385816; IPI with CPK23 PMID:20385816; 8 more
- CYCB1;4: enables, IPI with ORC3 PMID:20706207
- SRS5: enables, IPI with PTF1 PMID:28650476
- CDKE;1: enables, IPI with LUG PMID:17526732; IPI with AT1G14810 PMID:20706207; IPI with GRIK1 PMID:36683527
- AT1G17610: enables, IPI with AT1G17600 PMID:27699788
- RANGAP1: enables, IPI with WIP1 (occurs in nuclear envelope; occurs in nucleus; occurs in cell plate) PMID:17600715; IPI with WIT1 PMID:18591351; IPI with POK1 PMID:19011093; IPI with WIP1 (occurs in nuclear envelope; occurs in nucleus; occurs in cell plate) PMID:19011093; 1 more
- AT2G01210: enables, IPI with CAM8, CAM1 PMID:27014878; IPI with AGB1 PMID:27014878; IPI with CAM8 PMID:27014878; IPI with CAM1, AGB1 PMID:27014878; 4 more
- ATXR2: enables, IPI with ARF19, NPH4 PMID:29184030; IPI with NPH4 (occurs in nucleus) PMID:29184030; IPI with ARF19 (occurs in nucleus) PMID:29184030; IPI with JMJD5 PMID:29923261
- AT5G20370: enables, IPI with FER PMID:37977150
- AT1G70430 (Protein kinase superfamily protein): enables, IPI with AT5G14720 PMID:38513700
- ZPR2: enables, IPI with REV PMID:18055602
- NAC13: enables, IPI with RCD1 PMID:25348421; IPI with RCD1 PMID:27881680; IPI with RCD1 PMID:39933695
- GDU1: enables, IPI with LOG2 PMID:22291198; IPI with UniProtKB:Q5XIQ4 PMID:24036454; IPI with LOG2 PMID:24036454
- AT1G57790: enables, IPI with SK4 PMID:23166809; IPI with SKP1 PMID:23166809; IPI with SK9 PMID:23166809; IPI with AT5G42190 PMID:23166809
- HDG7 (homeodomain GLABROUS 7): enables, IPI with AIL7 PMID:25564655
- MIF1: enables, IPI with HB23 PMID:21059647; IPI with HB25 PMID:21059647; IPI with HB27 PMID:21059647; IPI with HB33 PMID:21059647; 3 more
- AT3G01210: enables, IPI with ACD11 PMID:30703564
- PSY: enables, IPI with AT5G06130 PMID:25675505; IPI with AT5G61670 PMID:25675505; IPI with AT5G19940 PMID:37966976
- PRE1: enables, IPI with HFR1 PMID:20305124; IPI with IBH1 PMID:23161888
- IWS2: enables, IPI with BES1 PMID:20139304
- AT4G10970: enables, IPI with UAP56a PMID:30700540

Identifier: GO:0005515
Synonyms: protein amino acid binding
Parent terms: is a binding
Child terms with annotated genes: SNARE binding (74); signaling receptor binding (118); calmodulin binding (188); profilin binding (2); cytoskeletal protein binding (357); transcription factor binding (44); phytochrome binding (4); enzyme binding (368); protein domain specific binding (98); clathrin binding (46); cyclin binding (2); GTP-dependent protein binding (3); heat shock protein binding (43); translation initiation factor binding (16); ubiquitin-like protein binding (90); GTPase activating protein binding (1); histone binding (98); identical protein binding (444); proteoglycan binding (1); phosphatidylinositol 3-kinase binding (2); S100 protein binding (1); dynein intermediate chain binding (3); virion binding (1); protein dimerization activity (722); calcium-dependent protein binding (1); protein kinase A binding (5); protein-folding chaperone binding (52); phosphoprotein binding (18); misfolded protein binding (3); translation elongation factor binding (3); preprotein binding (3); cullin family protein binding (28); modification-dependent protein binding (28)
